# PMC8375304-Table 5.XLSX-Reactome up-regulated-Unnamed 13

Organism: Homo sapiens
Source: Enrichr library Rummagene signatures
Set type: gene sets mined from supplementary tables of open-access papers
Resource: https://rummagene.com/

Labelled up (14):
- CCT4 (chaperonin containing TCP1 subunit 4)
- CCT7 (chaperonin containing TCP1 subunit 7)
- DYNLL1 (dynein light chain LC8-type 1)
- H2AC4 (H2A clustered histone 4)
- H2AC8 (H2A clustered histone 8)
- H2BC13 (H2B clustered histone 13)
- HSPB1 (heat shock protein family B (small) member 1)
- PA2G4 (proliferation-associated 2G4)
- RPL6 (ribosomal protein L6)
- RPL7 (ribosomal protein L7)
- RPL8 (ribosomal protein L8)
- RPS26 (ribosomal protein S26)
- RPS26P11 (ribosomal protein S26 pseudogene 11)
- YWHAG (tyrosine 3-monooxygenase/tryptophan 5-monooxygenase activation protein gamma)

Study: PMC8375304
